G protein-coupled receptor homodimeric complex
Gallus gallus, Gene Ontology annotations

A protein complex that contains two G protein-coupled receptors (GPCRs) of the same subtype. Formation of a GPCR homodimer may be important for the transport of newly formed receptors to the cell surface, and the function of the receptor.

Identifier: GO:0038038
Synonyms: G-protein coupled receptor homodimer; G-protein coupled receptor homodimeric complex; GPCR homodimer
Parent terms: is a G protein-coupled receptor dimeric complex
Aspect: cellular component
Evidence codes: IEA electronic annotation

Genes annotated directly (1):
- GRM1 (glutamate metabotropic receptor 1): part of, IEA
